chloride transmembrane transporter activity
Homo sapiens, Harmonizome dataset GO Molecular Function Annotations 2023

Catalysis of the transfer of chloride ions from one side of a membrane to the other. (Gene Ontology, GO_0015108)

Link: http://amigo.geneontology.org/amigo/term/GO:0015108
Set type: molecular function
Association: gene-molecular function associations from curated gene annotations
Measurement: association by literature curation

Genes (56):
ANO1 ANO10 ANO2 ANO3 ANO5 ANO6 ANO7 ANO8 ANO9 APOL1 BEST1 BEST2 BSND CFTR CLCA1 CLCA2 CLCA4 CLCC1 CLCN3 CLCN4 CLCN6 CLCN7 CLDN4 CLIC1 CLIC2
CLIC3 CLIC4 FXYD1 FXYD3 GABRB2 GABRG2 GLRA1 GLRA2 GLRA3 SLC12A2 SLC12A5 SLC12A9 SLC17A6 SLC17A7 SLC17A8 SLC1A1 SLC1A4 SLC26A1 SLC26A10P SLC26A2 SLC26A3 SLC26A4 SLC26A5 SLC26A6 SLC26A7
SLC26A8 SLC26A9 SLC4A1 SLC4A8 TTYH1 TTYH3
